Organism: Mus musculus
Source: CellMarker 2.0
Tissue: Lymphoid tissue
Condition: Breast Cancer

Marker genes (1):
- Cd8a (CD8 subunit alpha): experiment (PMID 33117603)

Cell type: CD8+ T cell, Lymphoid tissue, Breast Cancer
Cell Ontology: CL:0000625
Papers: Single-cell analysis reveals immune modulation and metabolic switch in tumor-draining lymph nodes. Oncoimmunology 2020 (PMID 33117603)
